# increased heart right ventricle size

Organism: Mus musculus (genes given as human orthologs)
Source: Harmonizome dataset MPO Gene-Phenotype Associations
Set type: phenotype
Association: gene-phenotype associations from phenotyping studies of knockout mice
Measurement: association by various assays depending on phenotype

greater than average size of the right ventricle (Mammalian Phenotype Ontology, MP_0010563)

Genes (79):
- ABCA1 (ATP binding cassette subfamily A member 1)
- ACKR3 (atypical chemokine receptor 3)
- ADAM19 (ADAM metallopeptidase domain 19)
- ADAMTS6 (ADAM metallopeptidase with thrombospondin type 1 motif 6)
- ADORA2A (adenosine A2a receptor)
- ADRA2B (adrenoceptor alpha 2B)
- AP2B1 (adaptor related protein complex 2 subunit beta 1)
- ATP2A2 (ATPase sarcoplasmic/endoplasmic reticulum Ca2+ transporting 2)
- BAZ1B (bromodomain adjacent to zinc finger domain 1B)
- BMP4 (bone morphogenetic protein 4)
- CACNA1C (calcium voltage-gated channel subunit alpha1 C)
- CAV1 (caveolin 1)
- CHRD (chordin)
- COL1A1 (collagen type I alpha 1 chain)
- CRK (CRK proto-oncogene, adaptor protein)
- DES (desmin)
- DNAH11 (dynein axonemal heavy chain 11)
- DNAH5 (dynein axonemal heavy chain 5)
- EDN1 (endothelin 1)
- EPO (erythropoietin)
- FBLN5 (fibulin 5)
- FBN1 (fibrillin 1)
- FGF9 (fibroblast growth factor 9)
- FGFR1 (fibroblast growth factor receptor 1)
- FKBP1A (FKBP prolyl isomerase 1A)
- FOXJ1 (forkhead box J1)
- GAA (alpha glucosidase)
- GAB1 (GRB2 associated binding protein 1)
- GUCY1A1 (guanylate cyclase 1 soluble subunit alpha 1)
- HBEGF (heparin binding EGF like growth factor)
- HEY2 (hes related family bHLH transcription factor with YRPW motif 2)
- HIF3A (hypoxia inducible factor 3 subunit alpha)
- HMOX1 (heme oxygenase 1)
- HOXA1 (homeobox A1)
- HRAS (HRas proto-oncogene, GTPase)
- IGF2R (insulin like growth factor 2 receptor)
- KLF3 (KLF transcription factor 3)
- LDB3 (LIM domain binding 3)
- LMNA (lamin A/C)
- LOX (lysyl oxidase)
- LRP2 (LDL receptor related protein 2)
- MEF2A (myocyte enhancer factor 2A)
- MOSPD3 (motile sperm domain containing 3)
- MYLK3 (myosin light chain kinase 3)
- MYOZ2 (myozenin 2)
- NDST1 (N-deacetylase and N-sulfotransferase 1)
- NDUFS6 (NADH:ubiquinone oxidoreductase subunit S6)
- NGF (nerve growth factor)
- NOS3 (nitric oxide synthase 3)
- NPPA (natriuretic peptide A)
- NPR1 (natriuretic peptide receptor 1)
- NTF3 (neurotrophin 3)
- NTRK3 (neurotrophic receptor tyrosine kinase 3)
- OPA3 (outer mitochondrial membrane lipid metabolism regulator OPA3)
- PAX3 (paired box 3)
- PDGFA (platelet derived growth factor subunit A)
- PDGFB (platelet derived growth factor subunit B)
- PDGFRB (platelet derived growth factor receptor beta)
- PDLIM3 (PDZ and LIM domain 3)
- PHC1 (polyhomeotic homolog 1)
- PIKFYVE (phosphoinositide kinase, FYVE-type zinc finger containing)
- PKD1 (polycystin 1, transient receptor potential channel interacting)
- PLCE1 (phospholipase C epsilon 1)
- PNPLA2 (patatin like domain 2, triacylglycerol lipase)
- PPP1R13L (protein phosphatase 1 regulatory subunit 13 like)
- ROBO1 (roundabout guidance receptor 1)
- RXRA (retinoid X receptor alpha)
- SEMA3A (semaphorin 3A)
- SIRT1 (sirtuin 1)
- SLC6A4 (solute carrier family 6 member 4)
- SLCO2A1 (solute carrier organic anion transporter family member 2A1)
- SLIT3 (slit guidance ligand 3)
- SOD2 (superoxide dismutase 2)
- SOS1 (SOS Ras/Rac guanine nucleotide exchange factor 1)
- SSR1 (signal sequence receptor subunit 1)
- TGFB2 (transforming growth factor beta 2)
- VEGFB (vascular endothelial growth factor B)
- VIP (vasoactive intestinal peptide)
- ZMPSTE24 (zinc metallopeptidase STE24)

Link: http://www.informatics.jax.org/searches/Phat.cgi?id=MP:0010563
